Disease: autosomal recessive nonsyndromic deafness 3
Species: Mus musculus
Database: Alliance of Genome Resources disease annotations
Description: An autosomal recessive nonsyndromic deafness that is characterized by prelingual onset with severe to profound, stable hearing loss and has material basis in mutation in the MYO15A gene on chromosome 17p11.
Identifier: DOID:0110488
Synonyms: autosomal recessive deafness 3; autosomal recessive deafness 3, neurosensory nonsyndromic recessive deafness 3; autosomal recessive nonsyndromic hearing loss 3; DFNB3; neurosensory nonsyndromic recessive deafness 3; NRSD3
Parent terms: is a autosomal recessive nonsyndromic deafness
Evidence codes: IEA electronic annotation; TAS traceable author statement

Associated genes (1):
- Myo15a (myosin XVA): implicated, TAS (Myo15a<sh2-2J>); TAS (Myo15a<tm1.1Jebd>) PMID:26302205 | implicated via orthology, IEA based on MYO15A (Hsa)
